Organism: Canis lupus familiaris
Source: Gene Ontology annotations
Aspect: biological process
Further genes annotated only to more specific terms: 559
Evidence codes: IEA electronic annotation

Genes annotated directly: involved in, IEA (5):
CHRM4, CHRM1, FBXO7, LRRK2, HTR1D

GO term: regulation of locomotion
Any process that modulates the frequency, rate or extent of locomotion of a cell or organism.
Identifier: GO:0040012
Parent terms: is a regulation of biological process
Regulates: regulates locomotion
Child terms with annotated genes: negative regulation of locomotion (136); positive regulation of locomotion (328); regulation of chemotaxis (98); regulation of cell motility (548)
